# fungal-type vacuole lumen

Organism: Schizosaccharomyces pombe
Source: Gene Ontology annotations
Aspect: cellular component
Evidence codes: EXP inferred from experiment; IBA biological aspect of ancestor; IDA direct assay; ISO sequence orthology

The volume enclosed within the vacuolar membrane of a vacuole, the shape of which correlates with cell cycle phase. An example of this structure is found in Saccharomyces cerevisiae.

Genes annotated directly (8):
- ght5 (plasma membrane high-affinity glucose/fructose:proton symporter Ght5): is active in, IDA (existence overlaps cellular response to nitrogen starvation) PMID:34028542; IDA (existence overlaps cellular response to leucine starvation) PMID:34028542
- ape4 (aspartyl metalloaminopeptidase Ape4): is active in, IDA PMID:34169534
- cps1 (carboxypeptidase): is active in, IBA
- ams1 (alpha-mannosidase): is active in, IDA PMID:34169534
- ape2 (aminopeptidase Ape2): is active in, IDA PMID:26365378
- lap2 (aminopeptidase Lap2): is active in, IDA PMID:26365378
- isp6 (vacuolar serine protease Isp6): is active in, EXP PMID:31341193
- nbr1 (protein Nbr1): is active in, IDA PMID:26365378

Genes annotated directly: is active in, ISO (4):
npc2, psp3, atg15, SPOM_SPCC1840.07C

Identifier: GO:0000328
Synonyms: lumen of vacuole with cell cycle-correlated morphology
Parent terms: is a vacuolar lumen; part of fungal-type vacuole
